Organism: Homo sapiens
Source: ChEA3 tissue library, brain
Content: genes co-expressed with the factor in samples of this tissue

Co-expressed genes (300):
RPS20P23 BECN2 OR10J2P RP11-108F13.2 LEUTX MTND1P2 RP11-91P24.3 LHFPL7 AC090958.5 HOXC13 RP11-816B4.1 RP11-302F12.1 OTOP1 CH17-248H7.3 CH17-164J11.1 SLC26A3 RHEBP3 PRKCD AMD1P3 HNRNPA1P27 PP2D1 RP11-459D20.1 ZNF839P1 C4orf17 BNIP3P39
SIGLEC9 MBTPS1 LINC00266-2P PLXNC1 CNNM4 PVRIG HIVEP1 ENPP7P1 VSIG10 OGFR LENG8 OR10AB1P ARL9 RP5-1041C10.3 ACAP3 NPIPA1 SNRNP70 SEPHS2 EIF1P6 CRISPLD1 RGS11 AC138969.4 PLK4 AP1G2 IL17REL
PSAPL1 SPEN CC2D1A MAST1 HIP1R PKD1 SPEG KIFC2 TUBGCP6 PLEKHG5 MAN2C1 TTC4P1 PDIA2 USE1 GAPDHP32 ATN1 STAG3 TNK2 NRBP2 KCNT1 CALCOCO1 NUMA1 RP11-1212A22.1 NOXA1 NISCH
PLCH2 SLC35F3 MAPK8IP3 PKD1P1 LMTK3 MINK1 CYCSP35 SGSM2 SPTBN4 SHISA7 MCF2L PHF1 TSPOAP1 GDI1 BIN1 PNPLA7 DNAJB2 PICK1 GGT7 ADGRL1 ABCC8 HERC2P2 DMPK ANKRD24 ABTB1
MYO15B ACADVL PRRT2 SRCIN1 NLGN2 DTX3 WNK2 KCNC4 MT-ND5 MAPKBP1 CROCC YJEFN3 NCOR2 MROH1 VWA5B2 IDUA MIB2 HSF4 GRIN1 ZSWIM8 EVI5L PYDC1 CES4A ANAPC2 CENPT
NKAPL CORO6 PIP5K1C UNC5A MICAL3 RP11-958N24.1 JPH4 ARHGEF1 SCAF1 SUN2 TRAPPC11 CDK18 RP11-1212A22.4 WASH5P SLC22A17 PACS2 SLC25A29 IGSF8 KLC2 HID1 RP11-5A19.5 CCDC136 ADGRB1 HDAC10 TBC1D17
MLLT6 DPP7 BRSK1 RUSF1 SREBF2 KAT2A PPFIA4 AP3B2 MT-ND2 ABCA7 PKD1P6 ABCA2 PHLDB1 TMEM259 EVL MGRN1 MAN2A2 ROGDI RAP1GAP PILRB SIN3B APLP1 SNX32 AGAP3 BEGAIN
CUL9 FKBP8 PDZD4 CUL7 ADAM11 SLC9A3 WAC ACSM5 GNAO1 RAB11FIP3 SCNN1D INTS1 ADGRB2 KNDC1 KIAA0930 ARHGAP23 DNM1 SRRM3 CLIP2 RAPGEFL1 GIGYF1 TSPYL2 CABP1 YPEL3 INPP5J
TLE2 MICALL2 CLIP3 GRK2 CTIF NFASC TMEM59L TOM1L2 DGKZ ALS2CL MAP3K10 CCDC78 MADD WBP2 SYCE1 MAPK11 GOLGA7B MTSS2 ARFGAP1 SLC6A7 MAPRE3 PLXNB1 FBXO44 CKMT1B PPFIA3
ASIC3 RNF112 SLC8A3 ST3GAL6 CHRD CNTNAP1 LMTK1 CDK20 PRRC2A DNAH1 ZNF814 SUGP2 SYT7 TENT5A FGF17 TESK1 ADAMTS10 OBSCN GPSM1 SF3B3 NXF1 ARHGAP33 RHBDL1 CACNA1I STX1A
RAB26 GOLGA8A JAKMIP3 GPR162 TRIM3 KMT2D NPDC1 PNPLA6 VIPR1 SEPTIN5 PPP1R12C MT-ATP6 STXBP1 TLE5 ENO2 GRIPAP1 MT-ND4 APBB1 SELENOO CIC GOLGA8B CAMSAP3 IZUMO4 KCNH3 YPEL4
RPS6KL1 ULK3 USF2 CRYAB LCNL1 ARHGEF25 ARHGEF4 PNCK SELENOW NRXN2 INF2 B3GAT1 B4GALNT4 RUNDC3A PTGDS CAMTA2 RP5-1187M17.10 NPIPB5 SH3GLB2 TSC2 SLC8A2 CEP170B AKAP8L PLEKHM2 ZFYVE28

Transcription factor: ZNF692 (zinc finger protein 692)
